phosphatidylinositol kinase activity
Aspergillus nidulans FGSC A4, Gene Ontology annotations

Catalysis of the reaction: ATP + a phosphatidylinositol = ADP + a phosphatidylinositol phosphate.

Identifier: GO:0052742
Synonyms: 1-phosphatidylinositol kinase activity
Parent terms: is a lipid kinase activity; is a phosphotransferase activity, alcohol group as acceptor
Child terms with annotated genes: 1-phosphatidylinositol 4-kinase activity (2); 1-phosphatidylinositol-3-kinase activity (1); 1-phosphatidylinositol-4-phosphate 5-kinase activity (2); 1-phosphatidylinositol-3-phosphate 4-kinase activity (1)
Aspect: molecular function
Evidence codes: IEA electronic annotation

Genes annotated directly (3):
- ANIA_06367 (phosphatidylinositol phosphate kinase family protein): enables, IEA
- ANIA_05211 (1-phosphatidylinositol-3-phosphate 5-kinase FAB1): enables, IEA
- ANIA_02766 (1-phosphatidylinositol-4-phosphate 5-kinase): enables, IEA

Further genes annotated to more specific terms (3):
ANIA_04709 ANIA_10791 stt4
